# very-low-density lipoprotein particle

Organism: Homo sapiens
Source: Harmonizome dataset COMPARTMENTS Curated Protein Localization Evidence Scores
Set type: cellular component
Association: protein-cellular component associations by integrating evidence from manual literature curation
Measurement: association by literature curation

A triglyceride-rich lipoprotein particle that is typically composed of APOB100, APOE and APOCs and has a density of about 1.006 g/ml and a diameter of between 20-80 nm. It is found in blood and transports endogenous products (newly synthesized cholesterol and triglycerides) from the liver. (Gene Ontology, GO_0034361)

Genes (20):
APOC4 PCYOX1 APOA2 APOA4 APOA1 APOA5 APOL1 APOH APOM APOC2 APOC3 APOC1 SELENOS APOE APOB APOBR LPL APOO LSR VLDLR
